Organism: Homo sapiens
Source: Harmonizome dataset CTD Gene-Chemical Interactions
Set type: chemical
Association: gene-chemical associations by manual literature curation
Measurement: association by literature curation

Genes (18):
B3GAT1 CASP3 CCL2 CDH1 CGB3 CYP1A2 CYP2A6 CYP2E1 CYP3A4 GSTT1 LEP LEPR LHB NCF2 PCNA PRF1 RAG2 TNF

Gene set: bromodichloromethane
A one-carbon compound that is methane substituted by a bromo and two chloro groups. It occurs as a contaminant in drinking water. (Chemical Entities of Biological Interest Ontology, CHEBI_34591)
Link: http://ctdbase.org/detail.go?type=chem&acc=C025191
